Organism: Homo sapiens
Source: DoRothEA, low-confidence levels D and E
Confidence scale: A (highest, curated) to E (lowest, predicted from motifs or co-expression)

Confidence E, negative mode of regulation (1299):
UBE2E3, BGN, CDCA4, COXFA4, L1CAM, DAXX, INO80B, GIPC2, CD93, MYL12B, AFAP1, VCF1, BNIP2, CLEC2B, STING1, S100A16, ZSWIM3, ASPH, EBNA1BP2, RALB, THRB, UGGT2, LRRFIP1, SERPINE2, SPHK1,
MCC, PAIP2, KCTD10, BUD31, SPARCL1, AGPAT4, AFAP1L1, SEC23A, ATP10D, ITPRIPL2, IFT52, WDR41, BEGAIN, SERTAD3, TPX2, OGG1, PLA2G4A, MIEF1, SGTB, BRF2, VEGFC, LRRC58, ARHGAP18, MARCKSL1, SZT2,
SEMA7A, GBP4, DOCK1, ENPEP, AQP1, SEC11A, MARCKS, JAG1, BPGM, PLAU, EYA3, CIB1, RAP2B, ALKBH3, B3GNT5, SPATA33, LTV1, DCUN1D3, ETS1, GJA1, TFPI2, SNX10, UBE2E2, FBXO28, RLIM,
ASAP1, NCOA7, PDCD1LG2, ZNF396, PGAP3, SEPTIN7, HLA-DPB1, UBE2N, CMTM3, RBM8A, PLXDC2, PYGL, TAF13, MAN1A1, EME1, CYB561, EFEMP1, HLA-DPA1, SPACA1, ANXA1, EFCAB14, ARL5B, ARSJ, RNF125, ITGB8,
EMCN, GNB4, LRRC32, CNIH1, YWHAQ, FRMD4B, CTTNBP2NL, GOLM1, PCDH17, EMG1, SMIM15, CMTM7, POFUT4, RASA3, HDAC7, ZWILCH, TNFRSF11B, SHISA5, HGF, MAGED1, SNX6, CLIC2, ZNF267, ZNF852, MCTP1,
ANKRD44, PDGFD, NAA35, COG4, CWC27, PLP2, PPP1R2, TFCP2, EIF4E2, PECAM1, ARHGAP29, UBLCP1, HIP1, GIMAP4, EVC2, PCGF1, ARL6IP5, TMEM123, MDFIC, MYD88, TTPAL, TMSB4X, FAM32A, LDLRAD3, EDNRB,
GNG2, RHOT2, HSPA4, S1PR3, BMAL2, B3GALNT1, CRYBG1, PAPPA, ACOT8, HHEX, SRBD1, WWTR1, RCBTB1, ZNF385A, NOP10, ARPC2, RAB6A, BDKRB1, UFD1, RNF11, TIGD4, PTGS1, ZNF385D, SPTLC2, MCRS1,
TMSB10, PEA15, SMAD1, PXDN, CDK2AP1, TMEM132A, RECQL, NOTCH3, GIMAP2, MAPK9, PATL1, CFAP57, ATL3, UBE2E1, SELP, CSNK1G3, SV2B, ARFIP1, ENDOD1, CD59, CTTN, EXOSC4, NDOR1, NREP, ZEB1,
ACVR1, MYH9, CHUK, VAMP3, DLC1, C1orf198, LYN, CEP95, PNKP, TMEM109, FMR1, IFI44, PRRG1, ZNF366, NXT2, HEXB, GYPC, TSSC4, AAR2, EXT2, SLC71A2, SLFN12, SPTLC1, NUTM1, SPAM1,
JCAD, BMPR2, NFE2L2, YBX1, BRCC3, CLPB, RHOJ, ZNF221, IFI16, DHX34, KLHL5, ELMO1, IL33, NR1H2, VCAN, DPP8, H3-3A, AURKAIP1, ST6GALNAC3, AADAT, SLC16A7, SDCBP, SLC16A1, SCAND3, FAM110D,
RTN4RL2, ERLIN1, GCFC2, GNG11, FGD5, MCUB, MTMR2, CDC45, ODF2L, SLC2A3, LRRC49, PLPPR4, C17orf58, BNIP3L, HLA-DRA, KATNA1, THAP12, PRXL2C, LEPROT, MYO1B, JAM2, WIPF1, NIPSNAP3A, ZNF594, ALDH1L2,
CYYR1, DNAAF5, F2RL2, SRGAP2B, LAMA4, GOLM2, F2R, PHB2, TACC2, TUSC3, PRDX5, EIF4G2, DBR1, ABCB1, LPGAT1, ANKRD50, LEMD3, KL, TNFAIP8, FJX1, CD109, LOXL2, NLRC5, CTNNAL1, TFDP1,
SHE, ROBO4, RCAN3, ZNF792, TSPAN12, SLIT3, SCUBE2, TOMM20, CAPRIN1, EHD4, PPIL3, TRAPPC6B, GPC6, CCDC39, MANSC1, FTHL17, ITM2C, EXOC5, WDR35, PROCR, FRRS1, CDH6, SH3GLB1, STON1, C21orf91,
RIT1, RAB11A, GARRE1, TAF9B, ATP13A1, LYRM1, FAM89A, PCDHB7, LYAR, TCF4, NES, ITGA1, OTUD6A, SPRED2, TWSG1, TFG, GNAS, MINDY3, PTPN12, ASB9, MED8, TIPE3, EPB41L2, PYROXD1, SH2B3,
CCNY, SOX4, FGF7, MAPRE1, CDK13, CAV2, PEX11A, HNRNPD, CEP68, MEF2C, GNAI3, ZNF155, PABPC4L, NUP54, CEP170, KLHL4, PIP4K2A, DNM3, ADGRL2, ADGRL4, YWHAZ, CHN1, POLA1, ODAD3, SLC9A6,
ENOX2, ZEB2, EXT1, WDR1, PHACTR2, PIEZO2, CAPZA2, CHMP1A, PPP3CB, GLIPR2, PTRH2, SEMA5A, HLA-DQB2, NEDD1, UBTD2, CPE, TMEM50A, PTPRE, CBX2, A2M, FSCN1, EPHA2, MAPK11, ZNF79, NIF3L1,
GNA14, TTLL5, IGFBP7, CD74, SLC16A14, PPT1, ARHGEF15, RAB22A, DSE, DTWD1, KHDRBS1, SAV1, PGRMC1, ACTG1, ERBB2, DESI2, MAML2, KLF7, GNPTG, CCDC174, TSPAN3, BTBD1, OAS3, FAR2, NXN,
ENPP2, PDCL, LUZP6, STIM2, ZBTB11, LY96, SOCS5, SUSD1, SLC25A43, FBN1, RPL19, LXN, CXCL12, ORAI1, CD44, NDUFA13, SUB1, RASGRP3, MAP3K7, CBL, B2M, PIH1D1, BST2, PLXND1, SLC35H1,
DHFR2, PACRGL, UBA2, FBXW2, ZNF653, PPP2CB, SLC51B, RFX8, SLC30A7, PRPF19, DOK5, SULT2B1, SNX30, PLEKHG1, FZD1, CGREF1, PDPN, ARMH4, C3orf38, RPS18, IGF2BP2, ARHGEF3, PSMC2, C2orf68, MESD,
SPTAN1, TGFBR2, DCK, VASN, ERMARD, KCTD20, SLC25A11, SYT11, PLAUR, WDFY1, GASK1B, CALHM2, CARD6, APP, S100A3, DLST, KNSTRN, PGM2L1, OSTF1, TIPE1, STEAP4, SH2D3C, MYH6, ELAVL1, RFC4,
POLR2M, MPZL1, LPAR1, NSUN2, LZTS1, PSMB9, TRPV2, SLC26A2, LAMP2, HOMER3, TIPRL, RASSF9, TSR3, DCTD, MAP4K5, DYSF, ARHGAP23, MIB2, CPEB4, ADGRE5, SCARF1, JAZF1, SLC26A11, A4GALT, DDRGK1,
SEPTIN11, NRROS, COPS8, CDC37L1, CALCRL, UEVLD, CDC27, TMED7, POGLUT3, EIF5A2, NCEH1, NAP1L1, IL27RA, CYP1B1, BTBD10, DPY19L1, NRN1, UBE2J1, ZNF223, THOC7, YES1, NRP2, PAM, MAP3K1, NRIP1,
PARP9, MSN, DHPS, NEK8, PPP3R1, MAK16, ECM1, PSMD12, COL18A1, TTYH2, PRKCH, CLEC14A, NRAS, RB1, FRMD6, U2SURP, TPST1, IFIT5, FAM107B, RIN2, GATAD1, COLEC12, MRPL24, NGRN, CNN3,
ACSL5, PRPS1, ZMPSTE24, NKIRAS2, MLEC, COX14, ADAM9, VMA21, AP2S1, TUBGCP4, KIF17, NELFE, PACSIN2, GLUD2, ITM2A, LDAH, ZNF284, RAB3C, ABLIM3, BRMS1L, CCDC88C, ZNF175, E2F3, RASAL2, PGM5,
MED4, HYCC1, ZNF230, POLR3G, OTUD5, STX11, ADGRF5, CPNE2, NCK1, CCM2L, CYREN, FLI1, CHSY3, FAM241A, GMFG, IFIT2, RBAK, ANTXR1, TGFBR1, THSD7A, YJEFN3, SH3KBP1, ACSL4, TCF7, THOC2,
LRRC8C, ACAP2, REXO5, NAA40, VPS26B, NIPBL, TBC1D9, PMP22, TNFRSF1B, KCTD12, TWF1, BCL6B, CLIC4, VEZF1, PAPSS2, CSNK1A1, APOL1, LOX, SNX5, THBD, SH3BGRL, ANKRD42, SOX7, ARL15, ZNF197,
MED18, KIFC1, DHRS7C, MSANTD3, SMAD5, SULF2, OSBPL8, SIPA1L2, NAV1, CARD10, MMP14, LYSMD2, SPARC, RECK, THSD1, TIMM29, PLVAP, RNF167, PAQR8, TPT1, CAV1, APLNR, ALDH1A3, CAPZB, CTBS,
METTL9, AP1B1, FAM124B, CCDC88A, LAPTM4A, SASH1, PYCR2, MYO10, CCDC102B, SLC33A2, MSX1, LRCH1, IFNAR1, GNAQ, PREX2, CDK17, SEPTIN2, NECAP2, MRM2, WDR26, LAMC1, VMA12, FMNL3, TSPAN31, EIF2A,
PLAT, NSMCE1, COL15A1, APOM, DACH1, CNRIP1, EIF3L, PCDHB4, AHNAK, CFI, LAP3, COL4A1, IFIT3, ITGA6, NSUN5, FBXL6, SCOC, EDIL3, MMD, EFNB2, RASSF3, PRSS23, MGAT2, TANK, SARM1,
LRRC70, ISY1-RAB43, FXYD5, TM9SF3, LHFPL2, BST1, GPAA1, DAPK3, BICD1, PLK2, PDP1, TSHZ3, ITM2B, SERPINI1, CKS1B, MEIS3, SLC66A3, SPRED1, HRH1, ERG, ENG, KMT5A, GPX8, C5orf15, CSGALNACT2,
LEFTY1, YWHAB, PTBP3, TSHZ2, PICALM, SHROOM4, TIGD1, XRCC4, SLC43A3, UBE2F, TMEM87B, MEX3C, FKBP1A, EEIG2, LPCAT2, UBE2A, PPP1R9A, ZNF184, VAMP7, PEAK1, ARPC1B, ABRACL, IFNAR2, RUNX1, ITGB1BP1,
PRNP, ZNF461, FSTL1, FKBP7, SF3B3, APPL2, CDH13, DDX60L, RP2, CLSTN1, NUDT12, RAPGEF4, DDX39B, SHOC2, LDB2, FAM3C, DRAM1, SNRK, CTSC, SLC25A32, ANGPT2, COL5A2, PTK2B, THAP10, CDYL2,
ZNF521, C3orf52, CCDC9, MID1, MEOX2, TAGLN2, QKI, VIM, ENOPH1, LY75, SMARCE1, PARVB, SKAP2, HEG1, ZFYVE16, GPR137B, MECOM, CSF1, MALL, CREG1, TCEANC2, NCSTN, RCSD1, SMIM3, CUL4B,
EFNB1, CALM2, FOS, SDC2, RCN1, KIRREL1, TPM4, S100A6, SNX3, PRKCSH, SPG11, WLS, UBXN2A, SLFN5, CDH5, HFM1, XXYLT1, PRPS2, UBAC1, METTL23, NSUN3, TPBG, PRRX1, CTSS, RBAK-RBAKDN,
SLC35G2, ATP8B1, RASGRF2, OLFML1, C2orf42, MMRN2, TM4SF18, LY6E, PPME1, DYNLT3, DOCK4, CADPS2, TRAPPC1, SCARB2, GUCY1B1, PIK3C3, UGDH, SBNO2, RALA, CD302, CTDNEP1, NUDCD1, USP30, LRCH2, MBD2,
SP3, AVPR2, RAP2C, NMI, RAP2A, NFKB1, ZNF316, RAMP2, IDI1, KPNA3, SINHCAF, PSMD8, IQGAP1, TSPAN7, PPIL1, ACVR2A, ANXA5, ARHGEF10L, RNF2, HMG20A, NUCB2, TMEM203, IL6ST, ARLN, SLC39A6,
STK10, TRAM1, GNG12, TNFSF10, MAGEH1, MOB1A, SCN4B, UQCC1, SMIM26, TNFRSF21, THOC5, ANXA7, PDIA5, TRIM60, ANTKMT, USPL1, INTS11, DDX5, EIF5A, EHD3, ARPC5, RAB31, MCM3AP, GPR160, COG3,
RAB40C, SEC24C, PTPRA, ITGB1, MYL12A, POLDIP2, ANO6, TIMMDC1, SUMO2, CD40, ST8SIA4, STARD3NL, ZNF532, PRMT1, HLA-E, CAMSAP2, HMGB1, LIMA1, NUDCD3, BAALC, DPYSL2, IMPDH1, YBEY, EDRF1, PRICKLE1,
ZNF397, RGS5, MAP4K4, TTC23L, ARID4A, EPSTI1, TNRC6A, TTL, MYOF, MOB4, ARHGDIB, FZD6, CYP7B1, DHX40, MRPL27, QPCT, RAI14, LIMS1, CNTROB, CX3CL1, ANKRD29, TEK, RNF144A, NRM, GNAI2,
ZFP3, DIPK2B, CARD8, RABL3, OGFOD2, TLL1, EPB41L4A, CDH11, GIMAP6, TIMP1, VSIR, LHFPL6, EMP1, SLC9A9, ZNHIT2, PRKAR2B, TBCC, LMO2, CHSY1, HPS5, ZDHHC20, AHR, UBA6, TASP1, PRCP,
ITSN1, DNAJC10, EPS8, ODAD4, CAPN2, OSBPL10, PRKAR1A, CTHRC1, DMAP1, SERPINH1, P4HB, CPXM1, TAF1C, TSC2, GLCE, GPR176, PRR5L, ANXA2, MGLL, GINM1, BFAR, FLT1, TMOD3, DUSP6, RBMS1,
SEL1L3, VIRMA, MTMR4, CD34, SLC9B2, ANGPTL2, LMCD1, SMAGP, FAM171B, XPOT, NBDY, ZCCHC10, TM4SF1, DDOST, CLK2, HSPA13, ABL2, HSPA12B, MYCN, ACAA1, ERI2, TRIM35, PLS3, HDGFL1, RPS6KA3,
EID1, GOLIM4, HS3ST1, C2CD3, PYM1, ZSCAN29, MTMR6, PTMA, YAP1, OAS2, RSL24D1, CYB5B, ICAM2, BACE2, HECW2, SRP72, LGALSL, C1GALT1C1, COXFA4L2, PRRG2, YIPF5, NTHL1, PLOD3, C1S, CMTM6,
ISY1, DKK3, STX6, GBP3, SBF1, SLC15A3, GIMAP1, NR5A2, MTRF1L, NCAN, C3orf80, TMCC3, FRA10AC1, OGFRL1, PIK3CG, MAPK7, TMEM47, CMKLR2, TIAM1, MTPN, IL13RA1, MYCT1, EIF3G, PLEKHO2, UBE2Q2,
TSSK6, DYNLT2, ARFGAP2, LPAR6, TSPAN18, ECSCR, PROS1, PPP2R5E, PTTG1IP, GABRB3, PRKD3, GINS2, ADAM10, CTSK, HLA-B, RHOA, GABPA, ZNF780A, KCTD17, MEOX1, NOSIP, ARL13B, RSU1, SRGAP2C, CMPK2,
NPTN, DNMT1, DNAJC7, LIPA, JMJD6, TEFM, TGFB1, ATP11C, RDX, UBE4A, USP6NL, ITPRIP, AP1S2, ANP32E, BICC1, SLCO3A1, FN1, VMP1, S100A10, TSPAN14, TMEM167A, VPS26A, SYPL1, LRP12, BZW1,
ROBO1, MAPK8IP3, PIGK, GNG10, FGL2, ACTR2, G3BP1, ZNF274, NAALADL2, CBFB, CHST14, DCLRE1B, IL1RAP, VCAM1, CPT1C, SEC24D, DDX60, TAP2, SF3B2, DAB2, TPM3, DPYD, AZI2, CPSF3, ITGA2,
ZDHHC5, MARCHF3, TENT2, RAC1, NF1, TLR3, GUCY1A2, PTPRK, ITGA9, CSF2RB, IER3IP1, GNB1, YIPF2, TIMM8B, COMMD8, TGFBI, IKBIP, KBTBD2, VOPP1, CCP110, GCNT1, MAP2K1, CD58, IRAK3, MDH2,
CGGBP1, NUCLEOLIN, PDAP1, SZRD1, ZNF12, TOMM40, SLFN11, CLDND1, MAPRE2, FYN, MFHAS1, ZNF875, SWAP70, CHMP3, ARHGAP31, ELP5, ZNF585A, MEF2A, LUZP1, ARL2BP, CASP10, FAM174A, SNCAIP, SELENON, CGAS,
PHF24, TMEM43, TIE1, RAB8B, CYFIP1, ITGAV, IFNGR2, ZNF837, HS2ST1, ARL4A, SUMO3, ACTR3, CTSO, ABI3, C9orf40, ELF4, BORCS7, CNOT6, POGLUT2, SEPTIN10, CCDC80, PCDHGC3, NYNRIN, NUDT1, ADPRS,
SAMD9, KITLG, SNRPB, MORF4L1, FABP5, PTPRB, TAF1B, RFK, VPS52, PDGFRA, MRPL3, PAFAH1B2, BCL10, SEMA6A, ZMAT3, CDC42, ZSWIM9, SNRNP27, MPZL3, CALHM5, CPTP, ZNF585B, MON1B, CLEC12B, RAP1B,
AP1M1, AIDA, PODXL, SIRPA, ZNF165, ARF6, SNTB2, MED7, BAG6, ATP6AP2, PCDH12, CREB5, BLOC1S6, NRP1, NINJ2, WDR37, H3-3B, PGM2, MBNL1, BCAP29, ZNF222, EIF3H, CD36, DACT1

Transcription factor: ELK3 (ETS transcription factor ELK3)
